# 3MC syndrome 2

Organism: Homo sapiens
Source: Alliance of Genome Resources disease annotations
Evidence codes: IAGP association of genotype and phenotype

A 3MC syndrome that has material basis in autosomal recessive inheritance of homozygous mutation in the collectin subfamily member 11 gene (COLEC11) on chromosome 2p25.

Associated genes (1):
- COLEC11 (collectin subfamily member 11): implicated, IAGP

Identifier: DOID:0060576
Synonyms: 3MC2; Carnevale Krajewska Fischetto syndrome; Carnevale Syndrome; COLEC11-RELATED CONDITION; oculo-skeletal-abdominal syndrome; OSA Syndrome
Parent terms: is a 3MC syndrome; is a ptosis; is a cryptorchidism; is a strabismus; is a Congenital Hip Dislocation
